GO term: DNA replication
Species: Macaca mulatta
Database: Gene Ontology annotations
Description: The cellular metabolic process in which a cell duplicates one or more molecules of DNA. DNA replication begins when specific sequences, known as origins of replication, are recognized and bound by the origin recognition complex, and ends when the original DNA molecule has been completely duplicated and the copies topologically separated. The unit of replication usually corresponds to the genome of the cell, an organelle, or a virus. The template for replication can either be an existing DNA molecule or RNA.
Identifier: GO:0006260
Parent terms: is a DNA metabolic process
Child terms with annotated genes: DNA-templated DNA replication (140); DNA damage tolerance (27); DNA replication, removal of RNA primer (3); DNA synthesis involved in DNA replication (20)
Aspect: biological process
Evidence codes: IBA biological aspect of ancestor; IEA electronic annotation

Genes annotated directly: involved in, IEA (58):
AFG2A, AIRIM, ATR, CDC45, DONSON, F6TSW2, FAM111A, FYRD1, GINS1, GINS2, GINS3, GINS4, GMNC, GRWD1, HELB, KIN, LOC719262, MCM10, MCM2, MCM3, MCM4, MCM5, MCM6, MCM7, NFIA,
NFIB, NFIC, NFIX, ORC2, ORC3, ORC4, ORC5, ORC6, PCLAF, POLA1, POLA2, POLD2, POLD3, POLD4, POLE, POLE2, POLG, POLN, POLQ, RFC1, RFC2, RFC3, RFC4, RFC5, RTEL1,
SHMT1, SLC25A16, TWNK, TYMS, UPF1, VCP, WRNIP1, ZPR1

Genes annotated directly: involved in, IEA; IBA (4):
RECQL5, TICRR, SSBP1, RPA1

Genes annotated directly: involved in, IBA; IEA (8):
RPA2 RPA3 RECQL A0A5F7ZUD2 BLM WRN F7DM39 CINP

Genes annotated directly: involved in, IBA (4):
CMSS1, FEN1, TOP1, TOP1MT

Further genes annotated to more specific terms (111):
- A0A1D5RDZ1
- A0A5F7Z7S6
- A0A5F7Z8Z3
- A0A5F7ZA72
- A0A5F7ZBV9
- A0A5F7ZDG8
- A0A5F7ZKA1
- A0A5F7ZPG5
- A0A5F7ZV64
- A0A5F7ZX02
- A0A5F7ZY91
- A0A5F7ZZ33
- A0A5F7ZZ89
- A0A5F8A0F8
- A0A5F8A103
- A0A5F8A5A2
- A0A5F8A7E5
- A0A5F8ACK1
- A0A5F8AFW1
- A0A5F8AGL5
- A0A5F8AGV2
- A0A5F8ALF4
- A0A5F8ALL2
- A0A5F8AR17
- A0A5F8ARJ5
- AKTIP (AKT interacting protein)
- ASF1A (anti-silencing function 1A histone chaperone)
- ATAD5 (ATPase family AAA domain containing 5)
- ATRX (ATRX chromatin remodeler)
- BAZ1A (bromodomain adjacent to zinc finger domain 1A)
- BOD1L1 (biorientation of chromosomes in cell division 1 like 1)
- BRCA1 (BRCA1 DNA repair associated)
- BRCA2 (BRCA2 DNA repair associated)
- CARM1 (coactivator associated arginine methyltransferase 1)
- CDC6 (cell division cycle 6)
- CDK9 (cyclin dependent kinase 9)
- CDT1 (chromatin licensing and DNA replication factor 1)
- CENPS (centromere protein S)
- CENPX (centromere protein X)
- CHRAC1 (chromatin accessibility complex subunit 1)
- DDX11 (DEAD/H-box helicase 11)
- DNA2 (DNA replication helicase/nuclease 2)
- DTL (denticleless E3 ubiquitin protein ligase homolog)
- EME1 (essential meiotic structure-specific endonuclease 1)
- EME2 (essential meiotic structure-specific endonuclease subunit 2)
- ETAA1 (ETAA1 activator of ATR kinase)
- EXD2 (exonuclease 3'-5' domain containing 2)
- EXO1 (exonuclease 1)
- FAM111B (FAM111 trypsin like peptidase B)
- FANCM (FA complementation group M)
- FBH1 (F-box DNA helicase 1)
- GEN1 (GEN1 Holliday junction 5' flap endonuclease)
- HLTF (helicase like transcription factor)
- LIG1 (DNA ligase 1)
- LIG3 (DNA ligase 3)
- MAD2L2 (mitotic arrest deficient 2 like 2)
- MCM9 (minichromosome maintenance 9 homologous recombination repair factor)
- MCMBP (minichromosome maintenance complex binding protein)
- MGME1 (mitochondrial genome maintenance exonuclease 1)
- MMS22L (MMS22 like, DNA repair protein)
- MRE11 (MRE11 homolog, double strand break repair nuclease)
- MSH2 (mutS homolog 2)
- MUS81 (MUS81 structure-specific endonuclease subunit)
- NBN (nibrin)
- NOC3L (NOC3 like DNA replication regulator)
- NUCKS1 (nuclear casein kinase and cyclin dependent kinase substrate 1)
- NYNRIN (NYN domain and retroviral integrase containing)
- ORC1 (origin recognition complex subunit 1)
- PARP1 (poly(ADP-ribose) polymerase 1)
- PCNA (proliferating cell nuclear antigen)
- POLD1 (DNA polymerase delta 1, catalytic subunit)
- POLDIP2 (DNA polymerase delta interacting protein 2)
- POLE3 (DNA polymerase epsilon 3, accessory subunit)
- POLE4 (DNA polymerase epsilon 4, accessory subunit)
- POLG2 (DNA polymerase gamma 2, accessory subunit)
- POLH (DNA polymerase eta)
- POLI (DNA polymerase iota)
- POLK (DNA polymerase kappa)
- PRIM1 (DNA primase subunit 1)
- PRIM2 (DNA primase subunit 2)
- PRIMPOL (primase and DNA directed polymerase)
- RAD18 (RAD18 E3 ubiquitin protein ligase)
- RAD50 (RAD50 double strand break repair protein)
- RAD51 (RAD51 recombinase)
- RAD51C (RAD51 paralog C)
- RBBP8 (RB binding protein 8, endonuclease)
- REV1 (REV1 DNA directed polymerase)
- REV3L (REV3 like, DNA directed polymerase zeta catalytic subunit)
- RFWD3 (ring finger and WD repeat domain 3)
- RNASEH1 (ribonuclease H1)
- RNASEH2A (ribonuclease H2 subunit A)
- RRM1 (ribonucleotide reductase catalytic subunit M1)
- RRM2B (ribonucleotide reductase regulatory TP53 inducible subunit M2B)
- SAMHD1 (SAM and HD domain containing deoxynucleoside triphosphate triphosphohydrolase 1)
- SETMAR (SET domain and mariner transposase fusion gene)
- SMARCAL1 (SWI/SNF related, matrix associated, actin dependent regulator of chromatin, subfamily a like 1)
- SPRTN (SprT-like N-terminal domain)
- TIMELESS (timeless circadian regulator)
- TIPIN (TIMELESS interacting protein)
- TK1 (thymidine kinase 1)
- TONSL (tonsoku like, DNA repair protein)
- TOPBP1 (DNA topoisomerase II binding protein 1)
- TRAIP (TRAF interacting protein)
- UBE2B (ubiquitin conjugating enzyme E2 B)
- UBE2N (ubiquitin conjugating enzyme E2 N)
- UBE2V2 (ubiquitin conjugating enzyme E2 V2)
- WDHD1 (WD repeat and HMG-box DNA binding protein 1)
- WDR18 (WD repeat domain 18)
- XRCC3 (X-ray repair cross complementing 3)
- ZBTB1 (zinc finger and BTB domain containing 1)
- ZRANB3 (zinc finger RANBP2-type containing 3)
